FOXH1 (forkhead box H1)
Homo sapiens, ChEA3, ARCHS4 co-expression library

Content: the 300 genes whose expression follows the factor's most closely across public RNA-seq samples

Co-expressed genes (300):
ATF4P1 ATF4P2 RPL29P23 RPS12P21 RPL17P49 OR2T6 VRTN RPL9P25 ZSCAN10 KRT18P13 RPL23AP16 CYP2S1 CCKAR OACYLP HIGD2B CLDN6 HHLA1 LIN28A SEPHS1 DNMT3B RBPMS2 C13orf42 RPL12P27 RNASEH2B LRRK1
ZFP42 PHC1 ABHD12B TRIM71 RPL23AP78 RPL12P4 SEMA6A POU5F1 RPS12P27 SLC7A3 CNMD TERF1 TENT5B APELA NPM1P21 PODXL TCF7L1 CECR2 DPPA4 CRIPTO JARID2 SALL2 PRDM14 PTMAP3 GPC4
SALL4 FZD7 USP44 EPHA1 L1TD1 CBS RPL10AP1 CD300LD RNF214 RPS6KA5 NANOG HES3 RPL7AP73 RPL7AP10 POLR3G RPL3P9 SLC16A1 EFCAB8 NLGN4X RPS18P13 RPL39L VASH2 ZIC3 LARGE2 GAPDHP51
KNOP1 EEF1GP5 GABRB3 LOC102724560 MARVELD3 ANKRD19P GPR176 RCOR2 FGFR1 TBX2 RND2 LARP7 MTA3 ARID3B IGF2BP1 LRRN1 SNRPN CELF4 RPS12 TIMM13 NSUN5P2 SNUPN UCHL1 RPL9P30 PSIP1
RPL17P33 CD24 HMGB3 TMEM200B PTMA ZIC5 NLN RPS4XP11 RPL4P2 NR6A1 EIF5B NDUFS5 TBCA ANKRD18CP AHI1 TLCD1 FOXD3 PHC1P1 AKIRIN1 GAP43 SNRPF NASP JADE1 UGP2 KLRG2
CLN8 TPT1P12 RAB15 ACVR2B TRIML2 SINHCAF FBN3 FAM124A RNF187 ATG9B COX7C GDF5-AS1 IGF2BP3 SLITRK4 SEZ6L2 COL26A1 IRX2 POU5F1B CIB2 RPL3P1 DNMT3A STMN2 CBX2 RPL7AP30 RPL24P2
RPL23AP43 ZFHX2 BEX2 AASS CTBP2 RPL10P15 HOMER1 BEX1 PNISR SSBP3 MEX3A SOX12 PRR5-ARHGAP8 SLIRP ARHGAP8 RCC2 CELF5 TEAD2 HMGA1 LINGO1 ZIC2 RBM25 BRICD5 GULP1 RPS12P5
DNMT3L MSH2 AUTS2 NCALD SMARCC1 SNRPD1 LRAT EPHX3 PABPN1 HESX1 SOX2 FKBP3 KLHL23 GAGE10 LAPTM4B ROR1 CCNB3P1 RPL12P12 PAWR RPL36 ADAMTS19 CACNG7 LENG9 LIN28B DPYSL3
SNX15 RPS25 ARID3A MSANTD3-TMEFF1 HSPE1 SYT6 MAD2L2 GJA1 USP28 PCGF2 GTF2IP1 PET100 TYRO3 RPL13AP20 ALPG MTERF3 LAD1 NKX1-2 DALRD3 PGRMC2 KIAA0408 BEX3 TLN1 TIMM8B HNRNPDL
NLRP2 BEND3 CCDC88A RPL37P6 HDAC2 RPL35A RRAS2 GLB1L3 KLHDC7A MBNL1 SKA3 STRBP ATG4B SELENOW KIF5C NDUFV3 FRAS1 UPF3B FLVCR1 SLC2A11 ATP8A2 NODAL P2RY11 ARHGEF15 FOXI3
SSB NDN SNURF NDUFA3 IGF2BP2 MINDY2 TM7SF2 PAICS PPP1R9B MAP6 CRIPTO3 ADGRL1 ZMYND8 ARMCX2 MSN ZNF90 COX7B FAM222B SYNGR3 TDRP SOX13 ADD2 TGFBR2 CAMTA1 RIMS2
CDC25A UTF1 PALM3 MRPS21 ANOS1 ATP5MF SFRP2 TEAD4 IRF2BPL RPS29 LMO4 MYH10 CAST PIF1 NALF1 SETD6 MAP1B SFRP1 SDF4 HIC2 RPL37A ZNF589 LUC7L3 NAP1L6P MIS18A
